transcription coactivator binding
Homo sapiens, miEAA, miRPathDB GO Molecular function mature

microRNAs (17):
- hsa-miR-204-5p
- hsa-miR-324-5p
- hsa-miR-4699-5p
- hsa-miR-877-5p
- hsa-miR-193b-3p
- hsa-miR-33b-5p
- hsa-let-7f-2-3p
- hsa-miR-101-5p
- hsa-miR-138-5p
- hsa-miR-206
- hsa-miR-26a-5p
- hsa-miR-548e-5p
- hsa-miR-19a-3p
- hsa-miR-9-5p
- hsa-miR-346
- hsa-miR-22-3p
- hsa-miR-6740-3p
